selenide, water dikinase activity
Rattus norvegicus, Gene Ontology annotations

Catalysis of the reaction: ATP + H2O + hydrogen selenide = AMP + 3 H+ + phosphate + selenophosphorate.

Identifier: GO:0004756
Synonyms: selenophosphate synthase activity
Parent terms: is a kinase activity; is a phosphotransferase activity, paired acceptors
Aspect: molecular function
Evidence codes: IBA biological aspect of ancestor; IEA electronic annotation; ISO sequence orthology

Genes annotated directly (2):
- Sephs1 (selenophosphate synthetase 1): enables, IEA; IBA
- Sephs2 (selenophosphate synthetase 2): enables, IEA; ISO
